Organism: Homo sapiens
Source: KEA3, Cheng.PPI library
Content: binding partners compiled by Cheng and colleagues

Interacting proteins (11):
RPS27A, NCK1, ITSN2, PRKCQ, BIN1, SH3RF1, SORBS1, SH3GL2, GRB2, COPS5, LCP2

Kinase: MAP4K3 (mitogen-activated protein kinase kinase kinase kinase 3)
